HNF1A (HNF1 homeobox A)
Homo sapiens, ChEA3 tissue library, liver

Content: genes co-expressed with the factor in samples of this tissue

Co-expressed genes (300):
RP11-644F5.15, C2orf78, ERICH4, GUCA1C, TRIM49D1, TRIM49D2, DCX, CEBPA, RP11-811O14.1, EDC3, RP11-366M4.8, ANPEP, GPR50, PCSK9, LCE1C, LIPM, GPR15LG, ONECUT1, ASNS, DPEP1, MTATP6P4, TRAV32, ANO3, CDH16, HNF4A,
CHST13, TMEM198, IRX6, FRMPD2B, RBCK1, SLC26A1, MAP3K11, AC005105.2, PALM, AC093698.4, RP1-169I5.4, HSD3B2, RP11-707E21.1, SLC13A2, RAB42, SSTR3, CSTP1, CES2, FOXA3, SLC25A10, NRN1, MGAT4B, LRP3, MRPL50P1, GUCD1,
ZNF784, SHMT2, FABP3, HSD11B2, RTKN, FBXO17, MYH14, CGREF1, SLC38A10, MOGAT3, ITPK1, AVPR1B, LRP5, ZNF444, TMUB1, AKAP1, APH1A, ESRRA, PCYT2, NFE2L1, MACROD2, PNKD, FGFRL1, MYO7B, KIAA2013,
KLC4, TMIGD1, KCNJ4, TTBK1, GAA, EFNA2, NEUROG3, DHCR24, SEMA4G, LGALS2, STARD10, HMSD, FN3K, NTSR2, NIPSNAP1, USH1G, CRAT, ZNF768, POLRMT, CTDSP1, PPP6R2, CAMSAP3, RFNG, TRAV33, RNPEPL1,
GANAB, SLC2A4RG, NR2F6, CNNM3, TRIM36, DUS1L, EPN1, FXYD2, ZNF444P1, SCNN1G, GAL3ST1, TMEM150A, ALDOC, ARPIN, UPK3A, IL22RA1, RNF157, TMEM63B, SLC6A20, CDHR5, FGFR4, FAM131C, URAHP, AKT2, TRIM53AP,
ZNF787, MYORG, AWAT1, EEFSEC, FAAP100, CAMK1, KLF15, AVP, RNF208, GJB6, DHDH, MOCS1, PEPD, ENTPD2, GJB1, VARS2, SLC66A2, PDXP, ACO2, OAF, OPLAH, CCHCR1, SLC34A3, PAQR8, CD109,
IRF2BP1, PPP1R16A, CAMKK2, SPATA25, GSDMD, GPRC5C, PIGO, FAM222A, ZNF512B, NCKIPSD, SMIM24, ZNF219, ABTB2, HLFP1, QPRT, THEM6, LINC03040, C2orf72, MPND, SLC23A1, MED16, MYBPC1, IL31RA, TOMM40L, CLN6,
VWA7, NGEF, CHDH, C8orf82, GHDC, ENO1P4, HS1BP3, PLEKHA6, HKDC1, CPTP, TP73, MBD3, RP11-340M11.1, ZBTB42, UCP1, SREBF2, AHCY, ACAD10, OGG1, HOXD10, NLRX1, IGHVII-78-1, CLPTM1, TST, SELENOO,
GPS1, GPR153, MAP7D2, GTPBP6, SCAP, RUSF1, TAB1, SLC16A13, AC073869.2, CH17-13I23.2, PSAT1, DDRGK1, TMEM141, SCNN1B, BTBD2, DHRS11, RP11-158N24.1, NID1, CDHR1, NECAB3, CCDC106, SPHK2, RANP7, F7, ALDH4A1,
PATZ1, AGFG2, RETSAT, GLYCTK, HYAL1, ACSF2, RAB40C, ABCD1, ABCG8, NRBP2, NPC1L1, CRYBG1, GRINA, PEX6, TUT1, GPAA1, CLUH, ZNF696, REPIN1, TRAP1, FOXRED1, AGPAT3, AMDHD2, PPIL2, PNMA6A,
TOM1, FBXW4, TMBIM6, TRIM26, TRIB3, LMF2, LRRC75B, DLST, ACY1, TLX1, RP11-5P18.10, SLC7A9, RGS12, SLC39A5, APOE, CNDP2, MVK, VPS51, QNG1, FN3KRP, TOLLIP, SDC1, CC2D1A, PROC, PLXNB1,
HIRA, SCAMP5, SCRN2, HPN, MYOM3, GNAT1, IGSF8, PHGDH, ATG9A, PAQR9, ABHD14B, TMEM150B, SNX15, GLMP, EXOC3L4, MAB21L4, SEPTIN7P3, TMEM143, UCKL1, FOXP4, GALK1, MEN1, SLC43A1, PARP10, OGFR
